microRNA set: D2HGDH
Species: Homo sapiens
Database: miEAA, NPInter mature

microRNAs (32):
hsa-miR-103a-2-5p, hsa-miR-1249-3p, hsa-miR-1255a, hsa-miR-1255b-5p, hsa-miR-1306-3p, hsa-miR-1470, hsa-miR-15b-5p, hsa-miR-16-1-3p, hsa-miR-186-3p, hsa-miR-195-3p, hsa-miR-28-3p, hsa-miR-296-3p, hsa-miR-3138, hsa-miR-3139, hsa-miR-3184-3p, hsa-miR-363-3p, hsa-miR-370-3p, hsa-miR-423-5p, hsa-miR-424-5p, hsa-miR-4290, hsa-miR-4292, hsa-miR-4312, hsa-miR-493-5p, hsa-miR-497-3p, hsa-miR-501-3p,
hsa-miR-503-3p, hsa-miR-665, hsa-miR-6893-3p, hsa-miR-708-3p, hsa-miR-762, hsa-miR-874-3p, hsa-miR-877-3p
